Organism: Homo sapiens
Source: miEAA, NPInter mature

microRNAs (1):
hsa-miR-106a-3p

microRNA set: RP11-152N13.11
